SIN3A (SIN3 transcription regulator family member A) (part 7 of 8)
Homo sapiens, GTRD 20.06

Method: at least one ChIP-seq meta-cluster of the factor in the promoter, -1000 to +100 bp from the transcription start site

Bound genes, continued:
SUGCT, RPS6KL1, POLE4, VXN, FKTN-AS1, ENSG00000232518, CDKN1B, FAM9B, GRPEL1, FLJ33534, AC115618.1, ENSG00000278967, AXL, LINC01555, ZNF512, FAM174C, ENSG00000249846, ENSG00000232238, TRAPPC14, AC078909.1, ENSG00000242041, LOC101927769, TESK2, SARNP, RBM15,
PIK3CD, ENDOG, SLC39A7, FDX1, ENSG00000254824, GNPTG, ZCCHC2, LSM1, GPATCH2, ENSG00000267404, DBNDD2, ENSG00000176124, PRPF19, CCDC71, LARP7, MIR6126, DERL1, SMIM1, GPRASP1, SCHIP1, TBC1D16, NUP210L, MAP6D1, EIF3M, MECOM,
ENSG00000259238, NID1, SUSD4, SIK2, SCAMP4, COL4A3, CALHM2, AC007786.3, RNF111, ENSG00000253633, AC008569.2, BCAP31, MRM3, AK1, THAP9, AC128687.2, ENSG00000283321, ENSG00000219088, DUXA, ENSG00000259923, FZD1, LOC392555, LSM10, KLF4, MYL6B-AS1,
DNAJB11, AC008763.1, ORC2, C19orf73, ABL2, H1-10, ENSG00000266086, D21S2088E, ARHGAP27P1-BPTFP1-KPNA2P3, RPL31P5, TMX3, LINC00632, LOC124901355, CENPF, AL136131.3, ENSG00000244193, CYP1B1, DYNC1LI1, PRKCG, ENSG00000253810, RNU6-273P, CISD2, PKLR, DHPS, ATP7B,
AP3M1, SLC25A1, ENSG00000234001, LOC124903931, ENSG00000278918, ENSG00000224505, ACYP1, SNORA77, PGBD5, MTARC2, RADIL, AC099524.1, ENSG00000266969, AKIRIN2, MAPRE3-AS1, LIMS1, CACNA2D3, TBC1D8, CBLN2, RAPGEF2, COX17, TARBP1, LY6G5B, ENSG00000229782, RIF1,
CCDC89, MIR7973-1, CYFIP1, ENSG00000232370, POPDC3, DIS3L-AS1, ZHX1, GLIPR1L1, MIR4669, DRC1, GEMIN7, ENSG00000261442, VWA3A, PRDX1, LRRIQ4, IFIT3, AMT, ETNK1, POMGNT1, ENSG00000227589, VAX1, EVA1C, RPL34P28, HYCC1, ENSG00000256514,
IMMT, APBB2, AGBL5, RBM12, SMAD5, AL137784.2, CEACAM21, KRTCAP2, HECTD3, RTN3, GNA14, ENSG00000271680, MIR4645, TSLIG3B, HDAC11, NRAS, KRABD4, COL3A1, RRP12, AL008635.1, POLE, CS, AKAP5, KIF3B, SMARCAL1,
ENSG00000225978, CADM1, FDX2, USP28, TBXA2R, ENSG00000180071, EDRF1-AS1, C20orf204, MIR4281, CDC42EP5, ZNF606-AS1, CFAP58-DT, FDXACB1, PRKAR1A, NTN4, WASH5P, AC125603.3, GNB2, SSTR5, ENSG00000267477, SRP68, GGNBP2, DDX39A, ENSG00000253582, CLCC1,
DCAF13, ENSG00000260889, MTURN, AKR1C2, KLHL21, ENSG00000283299, AC026191.1, Z98752.1, ATG12, ENSG00000234509, GALNT12, MIR4434, NLRP1, C2orf69, SLFNL1, ZNF652-AS1, ENSG00000243280, PIGQ, GRWD1, AC015522.1, DNAJC25-GNG10, FOLR1, PLCG1, UXT, RPL32P20,
PLA2G4E-AS1, AP002856.3, ITGB5, TK2, ENSG00000227198, PAQR3, FZD7, DHFR2, AP003031.1, KLF2, ISCA2, HELQ, BCHE, GAP43, PTGS2, NOC3L, ZNF2, DENND6B, PITPNA, LOC128071543, NIBAN1, KCNN2, ENSG00000258048, AC099788.1, SREK1IP1,
SYT4, ENSG00000259060, FAM174B, LTV1, USP46, ENSG00000283352, PLEKHA8P1, AFG2A, DXO, ENSG00000280155, AC005779.2, THUMPD3, ARRDC1-AS1, GFY, AP001107.3, PRKAA1, LOC124905176, TXN, LGR4-AS1, CEP131, SH3TC2, NTHL1, ENSG00000261420, ENSG00000260093, AC004771.3,
DPH3, MICU3, ENSG00000239736, ECHDC1, NHSL2, RN7SL549P, FLVCR1-DT, SASH1, XPO4, SCN1B, KDM3B, MYOF, PRTG, LCORL, MAML1, AL162431.1, ING2-DT, NBPF25P, OGFRL1, LOC100419928, SCFD1, ENSG00000249740, HS3ST2, ENSG00000282840, TMEM167B-DT,
SPICP4, C2CD2L, AC036214.2, RNVU1-21, UBXN1, TRIP12, AL137027.1, CARS2, CPOX, FBLIM1, XKR4, FOXO4, ABCC2, ENSG00000275674, BTK, GAD1, GSTP1, APH1B, HABP4, ENSG00000280399, LOC124902769, GLI4, KCNAB2, PIAS3, SPTBN4,
CLCN5, PPP3CA-DT, LRRN4CL, TBC1D20, ENSG00000231294, CYB561, ANKDD1B, SNORA17A, GRM8, RNF32-AS1, ENSG00000230118, ZNF730, ENSG00000245552, VAV1, ENSG00000257622, DNAJA3, RPL5P7, NINL, PPP1R10, SZT2, VIL1, MSL2, ENSG00000254002, SCTR-AS1, ZFY,
AC009560.1, CYB5R1, RCOR1, GID8, FBXO28, COMMD5, SPEF1, TAC3, ZSCAN32, ISG20L2, DENND6A-DT, GACAT3, STK10, FZD4-DT, CHCHD1, ENSG00000218428, AL390816.2, DNMBP, TXNRD1-AS1, CCL20, FILIP1, RPS4Y1, FAM219A, Z97653.1, SIRPB2,
TTC4, COX7A2L, LINC01634, ARL11, SEC24C, ENSG00000257433, STK4, LOC124900382, TNFSF12-TNFSF13, ENSG00000282885, PDXDC2P, PVT1, MTMR3, IRF6, NBPF9, PLK4, ENSG00000250613, LOC117779438, MAGT1, ENSG00000250299, PHOX2A, ENSG00000246451, ENSG00000271474, STIMATE, TNS2-AS1,
LOC100420096, ZNF347, LRRC78P, TWF2, FADS1, AC018730.1, AC007159.1, PLEKHA2, ENSG00000280186, ENSG00000279421, ENSG00000272801, HAVCR1P1, OSMR, TMEM134, ZNF485, ZNF8-DT, PDZK1IP1, AC006076.1, GTF2H1, ELAPOR2, KBTBD6, STARD3, DLG4, RPL17P15, SEC1P,
ZNF165, NREPP2, MTIF2, ENSG00000227492, RASA3, MID2, AC104695.4, TCEANC, FBXO16, ZNF132, LAMP1, AC098850.2, ZDHHC20P2, AGPAT3, Z93241.1, GCC1, XPO5, DIAPH3, ZNF66, ZC3H6, LOC124900892, TDRD7, ENSG00000204860, ZNF875, NHLRC4,
INHA, AC005523.1, DEPDC7, ZNF358, AMDHD2, ENSG00000271002, GCFC2, AP3D1, PPARG, AC087260.1, ACSM1, AC147067.1, PDILT, WDR74, MNS1, GPR42, ENSG00000267299, RN7SL197P, NPHP1, TYRO3, EP400P1, APELA, MIR4520-2, SCAND3, OR52U1P,
CSAG1, AC138466.1, AC074044.1, AL138895.1, STIP1, SND1, DDN, CEP350, YBX1P7, ENSG00000259641, MIR6080, DENND2C, MARCHF10-AS1, SPATA17, TCEA1, PRKD3, RPIA, LMF2, RPS20P31, ENSG00000256128, ENSG00000279594, LOC124900229, AL022323.2, RNU7-54P, C2CD2,
TM7SF3, ENSG00000231335, AC092675.2, CZIB-DT, ARNT, MIR635, ATL2, SATB2-AS1, S100A16, CRACR2B, RPL7AP3, TMEM105, ALKAL2, UBE2Q2P12, KIF21B, LINC01117, TMEM88, SUSD1, PPID, AC099314.1, RBM25, DESI2, AC010336.2, RTN4, MBD5,
ZRANB3, KCTD20, PCDHA13, PHLDA1, LOC100287290, ZFHX2, UBE2N, ENSG00000279644, ENSG00000230091, ZNF702P, NFXL1, ZNF669, FLJ46284, HSD17B2, S100B, MIR4754, AL121917.2, CPD, ENSG00000279491, AKT1S1, PSME3IP1, MED4, SUMF2, LEF1, ACTMAP,
IQGAP3, LINC02987, COL14A1, SLITRK4, KCNJ16, THBS3, PAXBP1-AS1, SOX2, DYNC1I1, SCRT1, AC009950.1, RPL34P30, RPL21P116, RNU6-430P, LY6G5C, ANKRD50, TMEM240, LOC124902815, MED29, TMEM91, TBC1D2B, BLOC1S5-TXNDC5, KRT15, COG2, CCDC71L,
ENSG00000269584, NENFP3, REXO1, FBXO41, GNA15-DT, N4BP2L2, ENSG00000229204, SERPINA6, KIF23-AS1, ENSG00000279638, NDUFB8, HSP90B2P, RNU6ATAC4P, RORB, ZNF416, GNPAT, ZNF699, ENSG00000251079, PAN2, EOLA2, IFRD1, CDH5, AC003102.1, ENSG00000228737, DMXL2,
NOP10, MED16, RNA5SP113, LINC02774, CPSF1, MAPK11, MMADHC-DT, ENSG00000267360, SAP130, MRPL2, TMUB2, RIN2, MPIG6B, ENSG00000228288, AREG, ZNFX1, RNU4-40P, NUP88, MATCAP2, AC138904.3, SORCS1, ZNF526, NEFM, ENSG00000232068, PMS2,
USP39, RNU6-1, TRMT6, EFHB, SPATC1, APIP, CFAP52, PPP5C, CNOT8, NRIP3-DT, GTF2F2, NDUFV1, IGHV3-49, WNT7B, SPANXB1, AL357078.1, MIR4479, PEX5, ENSG00000223398, MIR4701, TTC3, SYT6, AC008758.2, LOC101929270, COQ7-DT,
SERPINA11, SLC27A5, MASTL, MPND, RPL22, AP002478.2, GOLGA8B, ENSG00000213697, LRRC28, NAA38, ABCD4, MAP4K4, CNEP1R1, ASXL2, BIRC5, ENSG00000260057, SNW1, ENSG00000227543, CANT1, ENSG00000259555, ZC3H18, ENSG00000188223, AC005342.1, C8orf44, PUS3,
AP1S1, PTCSC2, CNNM2, ZNF106, B4GALT1, ATP5MK, ZNF98, ENSG00000231840, SLC1A4, ENSG00000244036, SLC25A21, SYNPO, ENSG00000272647, RAB12, CBFA2T2, PTPN1, APEX1, COX6C, MRM1, RPL27AP6, TATDN2, PDE5A, CLN8, AC010198.1, ENSG00000224043,
FBXL15, SUSD3, VGLL3, ANO6, POC1A, C6orf47, ADRM1, KANSL1-AS1, FHIP1A-DT, WDR19, ZNHIT3, ZNF235, CIRSR, ENSG00000213655, COL27A1, EBNA1BP2, SAXO3, CWF19L1, IGFL2-AS1, PLK1, FZD4, ENSG00000269403, MIR181A2HG, LEPROTL1, ALDH18A1,
HHATL, CLASP1, PRKAR2B, SLC2A6, ZDHHC1, ACOX1, EIF4G1, TRBJ2-2, DEF6, TMEM178B, ENSG00000267689, CRTC2, LOC124902824, DCAF8, NRIP1, PLCL1, ADPRM, ENSG00000236292, MAL2, PHRF1, ZNF100, KIT, MIR6081, RALBP1, ABTB2,
SMIM10L1, POU2F3, ENSG00000267532, NLE1, ENSG00000267416, SEPTIN7, FBXL14, TRIM32, ENSG00000216324, ABCB6, CASC11, PCED1A, BCL7A, ENSG00000203321, KLHL3, PGAP2, BAG2, AC012358.3, NEDD8, ENSG00000223452, TPST2, ENSG00000280003, PRRX2, PGCKA1, LINC02070,
EAF2, LIFR, ERI3, ACSS1, TRHDE, AL031651.2, KBTBD2, HMGA1, ANAPC7, ENSG00000255519, CIART, LOC124901990, FBXL9P, ENSG00000219702, SPAG5, ZP1, CRIM1, FHIP1A, AL592431.2, AC010913.1, FAM13A, HSPA1A, VPS35L, LOC101928295, PPP2R5D,
DDX6, ENSG00000205534, DRC10, PGBD1, ZBTB6, ENSG00000242198, AC009542.1, DBT, LLPH, DDRGK1, ZNF606, TGIF2, AL391421.1, KIAA0825, CNIH1, ZZEF1, ENSG00000264914, RBCK1, CDR2-DT, NUDT22, OIP5, LINC00685, GSK3A, MMADHC, MIXL1,
ENSG00000277782, ENSG00000215515, OR10J9P, ENSG00000250740, MCM6, LINS1, HES4, OMA1, AC010319.5, PUM1, GATAD2A, ZNF260, UBE2V1, BMPER, DDX25, POLR3K, FAN1, ALAD, ZNF695, KIAA1217, RPLP0P12, ENSG00000270780, AC111182.1, SEC24A, AL139280.1,
ABITRAM, PTPRZ1, PRTFDC1, EMBP1, TTC21A, AC007686.2, C17orf58, CT62, STUB1, FNTA, FAM86HP, CLEC4OP, ICA1L, AC025283.2, SAP30BP, C11orf58, CHST15, STX4, ZNG1E, TIGD6, TUBB2BP1, SLC1A6, ZAR1L, ENSG00000275784, ROR2,
AL355490.2, DYRK2, LOC101927993, TUBB8P1, RXFP4, LINC02243, DOHH, RN7SL279P, NKRF, LIME1, CSNK1G1, ENSG00000206828, CNPY4, ORC4, ELMO1, ATF6, MARCHF2, RPL36AL, CBR3-AS1, DPM3, PARD6G, MYO1B-AS1, TOMM6, SPNS1, STX12,
ENSG00000251437, MPZ, ENSG00000269388, GLRX2, SLC25A37, VESTAR, LINC00426, FTCDNL1, SIRAL1, ACTL7A, ST6GALNAC4P1, ENSG00000269038, CZIB, GATC, PKNOX2, SOX6, SGPP1, AL160291.1, TRIM28, MIR3199-2, THAP3, DAP-DT, ANO3, KRTAP2-3, IGLV11-55,
TSPOAP1-AS1, ITFG1, RAB15, NRG3, APBB3, MYL12B, HMGN2, CTNND2, PLPP1, ABCC13, ENSG00000177738, RPL17, AC127522.1, HLCS-AS1, AC113137.1, AC018558.2, LOC100505942, TTLL7, ASIC4, POU6F2-AS1, RPL7P22, SLFN12, SNAI2, SYPL2, FAM20C,
ZNF546, MIR4265, RNVU1-22, GLIS3, CDK11A, WRN, MAX, RNA5SP492, ARL6IP4, SCO2, BLOC1S6, ERAP1, ZNF598, ADD3, IL12A, CNOT12, MYL12A, ENSG00000241913, ZNF460, LINC01886, LZTFL1, PPT2-EGFL8, AC027237.4, AC015936.2, LINC00642,
LINC01770, AC104260.1, KRTAP5-AS1, RALY, HECW2, IST1, CPXM1, SUN2, GTF2A1, LOC100419641, ZMAT2, AC005332.4, GPCPD1, NOL6, CLDND1, STX11, CLDN6, CHTOP, DNAI1, SNORD118, ENSG00000261761, ATP8B4, FNTB, VMA21, DSC2,
HSD17B12, STAM, ENSG00000236146, RITA1, RAB31, PDE1B, ENSG00000251161, SCARNA18B, LOC101929470, TOR4A, RNU5D-1, WDR35-DT, DCBLD1, LRIG3, SENP2, DUSP10, NUCB1, MRPS10, TMEM243, MRPS26, AHI1, ENSG00000145075, WDTC1, IPO9-AS1, ENSG00000272752,
BMP1, CDK4, ENSG00000230731, KCNK2, EOLA1-DT, AC113139.1, CFAP96, TPTEP1, RPS11P5, CST6, PKNOX1, LOC105372165, ZNF503-AS1, SGK3, CLTA, ZNF559-ZNF177, PSMD12, CDH1, LINC02361, UQCRHL, ENSG00000271040, ZNF622P1, TMBIM6, AC234772.2, NOL4L-DT,
WDR11-DT, ASXL1, SLC38A2-AS1, ENSG00000274922, MAP1LC3B2, AC005972.3, AC026124.2, AL138899.1, ZNF561, SLC35F6, BCAR1, TOB1-AS1, UGCG, BORCS7, MAGEA4, GCH1, AC091045.1, POLR2I, CLDN23, TMEM203, TMC4, CASTOR3P, RNU6-949P, SNRPB, ADAT2,
APOBEC3C, JMJD7-PLA2G4B, C1orf167, WNT1, DCAF16, SNHG19, UBE2WP1, CDC34, GTF3A, RHOBTB2-AS1, HSD17B1-AS1, ENSG00000230337, MORC4, DNAJB12, ANKLE1, AC007991.3, IFT25, ZNF675, ANKFY1, COL6A1, PLEKHS1, ANXA2, CNTNAP5, NPHP3-AS1, GPATCH4,
LHFPL3, RRAGC-DT, CSTF3-DT, KHDC4, ENSG00000279393, ENSG00000270775, KCNG1, ZNF75D, EYA1, RDH10-AS1, PRR12, MT-RNR1, TRIM54, IFT70A, CAPN12, RNA5SP324, SLC2A9-AS1, PLA2G4D, ENSG00000232765, ZNF436-AS1, VPS37A, ATOX1, NONO, H2AC6, LINC02620,
HR, USP35, PDXP-DT, ENSG00000250247, APBA1, EGFLAM, BTBD6, EBF3, ENSG00000275944, GRM2, TGDS, TBCD, HID1, CCDC27, ENSG00000215589, STAMBPL1, AC127002.2, RN7SL237P, OR13D3P, ENSG00000269646, POLR1C, MIR4536-1, ITFG2-AS1, DDX41, AP006287.2,
NET1, TM4SF19-AS1, SEC31A, ANKRD16, AC008741.1, IP6K2, RAMP2, MRPL20, FRG1CP, ABCC3, ARID4A, WNT11, LYNX1, ELMOD3, SNTB2, PSIP1, AC134349.1, AC064807.3, ENSG00000249421, PLXNB1, FAM124B, MTCL1, LLPH-DT, CHRNB4, TSTD1,
PSMA3-AS1, IL1A, SYT1, DNAH2, TRAF3IP2, AC089998.2, GUSBP1, E2F2, CBLB, PELI1, MIR600HG, SEMA3E, CACNA1A, MIR199B, ENSG00000280916, ZMYND19, ENSG00000263627, PPP1R14B-AS1, SLC27A4, NAT1, AC104662.2, LINC01144, LINC01101, ATP2A1-AS1, LOC124900188,
TUBG2, UCK2, POC1B-GALNT4, XDH, AC007849.1, ENSG00000249423, AC040914.1, LINC01169, MEIKIN, AC245100.6, AL078599.2, ITGB8, ANKRD13C-DT, GMPPB, SLC35F4, LOC124900192, ENSG00000103472, ENSG00000280329, PSMD5, ENSG00000243193, ENSG00000254483, ZFYVE1, ERV3-1, CHST3, ENSG00000235042,
ENSG00000277013, AC019349.1, NIPA2, LRRC4, HEATR4, HNF4G, CYTIP, B3GALNT2, TMEM17, CFAP410, AL136982.7, SMAD7, MBP, ATP6V0E2-AS1, RN7SL774P, CFAP46, ENSG00000251549, FOCAD, ZNF91, ENSG00000283304, NUDT5, TNFRSF8, USP5, PIR, SMC4P1,
AC004870.4, ENSG00000276431, SLC10A3, PTPRK, ITGB4, AC114808.1, ENSG00000237517, TMEM267, RASAL2-AS1, AL136172.1, HILPDA-AS1, GTF2H4, SNORA65, ZFYVE21, TMEM14B, ZNF85, LINC00941, DRD3, ACO2, LENG8-AS1, ZNF217, PSD2-AS1, PTPN23, ZMAT5, BOLA1,
PYY2, ENSG00000278324, IGFBP7, ARL5B, SLC44A3-AS1, ZNHIT6, AKAP19, C6orf52, PPT1, UHRF1, MORN5, TSC1, LMNB2, SLC25A15, MORN4, MYO19, RNU6ATAC7P, ENSG00000267581, ISCU, POLR2G, MLF1, TIMM13, AL008718.2, HOXB6, IL17RB,
ATP6V0A2, NUS1, CHCHD4, XAB2, DEFB119, NKAIN4, SHISA5, ENSG00000228700, EXTL2, SCGB1D5P, FERMT3, ADRA2C, ENSG00000215120, PLAGL2, PCF11, MS4A4E, PPHLN1, RNA5SP431, ENSG00000266933, IRF2-DT, EEF1D, OPN5, MPV17L2, NBR2, GPR37,
LRIG2, CBLN3, AKR1A1, PCDHGB1, LIPT1, TGIF1, RN7SKP16, COL10A1, TSPAN17, ZCCHC18, ENSG00000249363, SFT2D2, SH2D4A, ENSG00000249519, CIC, POLR2K, ZNF525, AMIGO3, TPI1P2, RNASE6, ZNF365, ALCAM, SNX25, GALNT4, GPR19,
ZNF544, ZNF615, ENSG00000279136, EEF1A1P23, ENSG00000213216, NRF1, SMPDL3A, SF3A1, ESR2, KDM2A, C16orf95, ST3GAL2, C1orf122, GTF2E1, AC008543.5, RPS15P9, ENSG00000171714, TM9SF2, SGPL1, KRT8P49, RN7SL578P, S100PBP, IRF1, PPIL2, CFAP65-AS1,
RPS7P11, GSR, CCDC137P2, AMY2B, TUT1, ENSG00000215483, FOXRED1, RNU6-1191P, PACRGL, AC009487.1, SPINDOC, ENSG00000235013, DCLRE1C, ENSG00000251373, ENSG00000276302, RANBP9, ATP6AP1-DT, CDKN2B, LNX1, EVX1, CLMB, NFKBIA, PLPP3, CASD1, ENSG00000248993,
CKLF-CMTM1, ZFYVE26, AC007686.3, F11R, TSPAN8, HFE, NELFB, AL360270.3, RAB9B, AC124067.2, LNCMB2, GEMIN6, MBOAT4, RAD51B, FTO, NMRAL1, KMT5C, AC002553.1, MIR210, TXNDC9, ENSG00000278577, LLGL2, RARG, LY6G6D, LSM5,
FLVCR1, SYNE4, ENSG00000227671, CIAPIN1, ISYNA1, DENND3-AS1, VEGFB, FBXO22, NARS2, POLM, VSIG2, DLGAP5, ENSG00000223653, SNORA48, NEIL3, FADD, OXR1, AC027801.1, CXorf58, GPRASP3, TRGJP2, MIR4672, MYEOV, TNPO3, LOC105373953,
FAR2, POLR3C, PPIAP28, YBX2, MIR146B, AL445288.1, CALCB, PTPN11, PRDM10, RNF187, CPT1A, SLC52A3, TMEM9B, ENSG00000239523, RTL6, ENSG00000257808, RNU6-1220P, ADAM17, ENSG00000279764, MIA, AC004854.2, POU4F1, ENSG00000279827, CEP162, MTMR2,
ZNF594-DT, MORC3, POMK, DKKL1, TRBJ2-7, APCDD1, CNOT3, MTCO2P23, NDUFAF6, FNDC5, AC064807.2, PPP3CC, CLUL1, ENSG00000251391, NSMAF, BROX, SUGT1-DT, GSEC, ENSG00000226032, RN7SL600P, CIBAR1, TGM4, WDR4, AC016257.1, PRKCH-AS1,
GNPTAB, AL137060.3, TGFB3, TTLL12, UBA3, CYP2G1P, RNVU1-28, GALNT16, RPL23A, AUP1, DCP1B, WDR54, LOC100419318, ARHGAP24, LIMD2, BRCA2, FAM124A, RNF113A, AL354707.1, TROAP, ENSG00000260285, MITF, TP53BP2, CCR3, AC104794.2,
AHCYL1, ENSG00000262990, ENSG00000278400, CRIM1-DT, ERVK3-1, AKAP3, CXXC4-AS1, ZFAND4, FDFT1, PRDM1, SCGN, AC121338.2, ZNF513, ENSG00000248275, LINC03235, RNA5SP233, AC055811.1, CPNE2, ENSG00000272980, CFL2, ZNF622, PPP1R16B, POFUT1, P2RX3, TAF1A-AS1,
SEC14L1, ROGDI, SORBS3, NEGR1, ENSG00000257137, EEIG2, ZNF714, ATP6V0D1, ZSCAN16-AS1, TRERF1, FAM135A, SVBP, BAHD1, DPY19L2P2, CNOT9, SCLY, SNHG7, RNVU1-2A, PRKACA, AC021188.1, RAB43, AR, RNY3P12, RPL37P14, TMEM14C,
HOXB4, ZDHHC18, ENSG00000261067, HOXC10, EXOSC3, RHOQ, AFF4-DT, BDH1, TOR2A, ENSG00000228350, MICAL3, ENTPD8, RN7SL734P, ZNF880, DNAAF10, DYSF, ST7-AS1, MPDU1-AS1, VWA8, RASD2, TAF10, COL6A2, RNA5SP174, ENSG00000238045, TFDP2,
APOC2, TAFA2, TMEM139, AC009831.1, PITX2, GPR39, GOLGB1, NWD2, ENSG00000276418, RPS17P3, GNG3, ATXN7L1, KCTD5, RSL1D1, RRP1B, TPM2, DPH7, ENSG00000259826, TLCD3B, ENSG00000243007, ZNF711, AC087749.2, POLD3, SAMD10, RN7SKP253,
SNORD55, GAPVD1, SNRNP48, PLEKHM3, N4BP1, SLC38A10, COMMD2, PRSS16, LINC03023, ATRNL1, ENSG00000263809, ENSG00000266673, PFKFB3, MTAP, RDH12, GATD1, DSCC1, MTNAP1, KIAA1586, ENSG00000279181, MTFR2, H4C13, BNC1, ENSG00000233975, PPIB,
JARID2, ENSG00000243491, SIPA1L3, RN7SL192P, C12orf75, ENSG00000248503, ENSG00000196741, TTK, ZNF891, EML4-AS1, KIF19, APOO, RGS16, AKAP17A, SIPA1L2, COA1, ABHD14A-ACY1, LRIG2-DT, GNA11, OSBP2, ENO3, DANCR, MKNK1, LOC124900396, CCDC7,
NR4A3, ATP8A1, CYSRT1, ZBTB3, RALGAPB, RFWD3, RBM24, PPP2R3A, KCTD1, LIMK1, KRR1, ENSG00000213376, ENSG00000259717, HRH1, C6orf89, KRT10, ATF6B, ENSG00000239607, ANPEP, AC010654.1, TMEM51-AS1, ENSG00000204352, SETMAR, SMARCE1, ZBTB17,
PREB, ENSG00000276426, ESRP1, ANGPT2, RAP2B, MED9, STAT5B, PBRM1, ICAM3, ADD3-AS1, INCENP, ENSG00000213028, ZFYVE9, Z82214.1, LINC02268, PHYH, ENSG00000242147, LOC105377134, RPS4XP7, SNORA47, SNAP23, PHLDA1-AS1, DDIT4L-AS1, ENSG00000226756, AL360268.1,
ENSG00000255054, RNU7-97P, TIGD4, AC016700.3, RASGRP3, NAA15, CNKSR1, KCNIP3, SLC25A45, AC091564.6, ENSG00000255104, RAD17, BACH2, HNMT, ENSG00000274985, BCL7C, ADAMTS20, ULBP2, ENSG00000231210, ANKRD11, TUG1, C1D, DNER, NPTN, AL450267.1,
TTF2, SNORA50C, DCP1A, MTA1-DT, ING4, CTSV, AC006299.1, BPHL, IL20RB, KCNMB4, ZIM2, ZNF780A, FAM43A, SRSF9, ENSG00000258674, SAT1, ENSG00000255864, KYNU, TLE4, PDE2A, AL022328.1, NPC1, ECHDC3, ENSG00000271697, SPACA5,
ENSG00000261227, REXO4, CCDC28B, LINC01145, LINC00662, VN1R64P, ANGPTL6, ZCCHC24, EPS8L2, GINS4, DUS1L, ENSG00000282836, ENSG00000228293, MIR6809, ENSG00000228450, C4orf46, RSPO3, ENSG00000233549, SRCAP-AS1, ENSG00000259579, EPHX1, ZBTB16, LINC00559, B9D1, SMIM10L2A,
RHBDF1, SPHK2, LOC124903523, RN7SL81P, LOC124902860, IL11, EEFSEC, DOCK2, RPS18P12, AC092720.1, RTN4R, ENSG00000260338, CAMK1D, FITM2, ENSG00000224647, AC007950.2, GOLGA3, ADAMDEC1, SNORD25, TNKS, TTTY14, GTPBP4, H2BC10, AC004917.1, CEMIP2,
AC004817.1, ATP5MF-PTCD1, NUP93, FGF14-AS2, ENSG00000255547, ERVW-1, C2orf68, QARS1, ENSG00000270419, ENSG00000275198, DIPK1A, MAGOH, GLYCTK, ENSG00000228835, CHAF1A, P2RY1, CISH, KLC3, HNF1A-AS1, ENSG00000259687, ENSG00000229254, MUC3A, DHX38, AC025754.1, SLC18B1,
ENSG00000279602, MAP1S, AC022706.1, CCDC107, AP003068.3, RCOR2, ZNF839, SKA1, ENSG00000063587, ENSG00000259738, CDC37L1-DT, MTM1, CROCC, ZNF649, SDC3, BCL11A, AK4, COPA, TLCD1, NEK11, YBEY, ENSG00000275939, VAT1, HMCES, ZIC4,
CTNNA1-AS1, GCAWKR, GPR199P, THRAP3P3, EP300, PLAG1, NRBP2, UHMK1, ENSG00000271538, SNORD110, RPL37A, MIR5690, ENSG00000233203, OR5K4, AC084871.1, HEMK1, TSPAN4, BZW1-AS1, AGAP3, MIR211, SLC25A44, SLC12A9, B4GALT3, RPL23AP7, GCNT1,
RPS2P23, MCRIP1, C11orf52, ENSG00000265342, RSPH14, MIR625, NDFIP1, ELP5, LINC02172, LINC01095, AC243965.2, GDA, APMAP, NXF1, ENSG00000270607, SPRYD4, BYSL, DAXX, PPP1CB, CTDSPL, HBE1, ENSG00000274755, MTRF1, KCND3-AS1, AC005540.1,
MIR9500, ACP2, ENSG00000230690, UBE2Z, OLFM1, MTMR12, BRSK1, LOC124905716, MACROD2-AS1, AC004771.4, MARCHF6, FAM229B, GGCT, TUBGCP6, RPSA, LSM2, ENSG00000226644, BCOR, PTCD3, SAR1A, CDK14, ZGPAT, ARHGAP23, TSNARE1, INCA1,
CORO6, COLEC11, PTPRO, ENSG00000272772, GRK3, ARID1A, SEPTIN9-DT, VDAC1, ARL6IP1, SMAP2, SLC16A2, PAFAH1B1, LINC01619, C1QTNF9, CCDC181, SDR39U1, YME1L1, ENSG00000279809, RSBN1L, MCOLN2, MDM2, ENSG00000228393, KLHDC10, NUCLEOLIN, LINC02082,
SNORD19, PLSCR4, STRIP1, RNY1P4, TIMM44, LOC101928796, PARPBP, ENSG00000269054, CHD4, ENSG00000278891, CPNE3, RNU6-7, GINS2, ENSG00000270870, MAPRE3, ATL1, ENSG00000225234, ANKS6, SUSD5, TRBV6-8, ALKBH8, ZNF274, ENSG00000169093, EGFLAM-AS5, ENSG00000260526,
FBN1-DT, NXT2, LHX3, NAPRT, CIB1, HNRNPD, SGF29, AC243547.2, YTHDC2, PPIH, NCOA5, CADM3, LHFPL7, RASGEF1B, ASPSCR1, MYL3, WASHC2A, ENSG00000274121, RUSF1-DT, ZNF799, HLTF-AS1, MORN1, ENSG00000225670, ENSG00000259316, GPBAR1,
PIGBOS1, LINC01252, ENSG00000267432, RGS10, ENSG00000251537, CLPB, FAUP4, TAF2, ENSG00000278193, FSAF1, ALG1L1P, CEP83, LACRT, ENSG00000254010, HMGN1P14, LIPC, RNVU1-31, ARHGAP19-SLIT1, SPOCK3, COL11A2, PARD3B, AASS, RN7SL531P, ATG4B, PECAM1,
RAB7A, DPY19L3-DT, KSR2, TFB1M, AC011815.1, CFAP298-TCP10L, LZTS1, ASAH1, ENSG00000256372, NCAPH2, AC008250.2, ENSG00000258752, FBN1, TYW2, GNL3L, ZNF766, WDR48, SNORD83B, LAMA4, PLEKHG4, SCARNA17, AL035415.1, THAP5, HPF1, ZNF408,
CTSL, WLS, LOC100129434, ENSG00000215067, ZBTB32, NAV3, ENSG00000258691, SNRPGP8, DBN1, SLEAR, RPL26L1-AS1, AC010980.1, ARF6, MAP3K15, USP10, ZNF425, ENSG00000272679, COPS7A, MTPN, MCTP1, MIR365BHG, NENF, LOC107985380, ADGRF1, ENSG00000251186,
TUBGCP4, ASTL, NFIB-AS1, ENSG00000227910, MRRF, YY1, MIR5189, FAM76A, ENSG00000244119, ENSG00000228380, PITPNM1, ALG6, MIR5689HG, TCN2, LAMTOR4, ELL, ENSG00000228015, TSPAN18, ESPN, CKLF, TSPAN14, HIP1, ELN, U2AF1, DLEU2,
DLL1, PSMG3-AS1, ENSG00000259577, PGBD3P2, LINC00339, FAM86C2P, CFAP65, ENSG00000265799, TTC39A-AS1, NCF4-AS1, ENSG00000266904, GPR162, MTHFS, PJA1, ENSG00000241990, CAPRIN2, ZNF17, KLLN, LDLR, LOC105370947, TRAPPC2L, MED12L, ST8SIA1, AC136475.8, MRPL48,
ADGB, IGIP, SLC7A9, LINC00240, DHCR24, RPL15, ENSG00000259632, VIRMA, MAPDA, MTCYBP28, ENSG00000256825, COX20, CBR1, SPATA6, AL512444.1, CIPC, ZNF230-DT, N4BP2L1, AGGF1, ALG8, ENSG00000256566, SPRED3, LPXN, LOC105371430, RNF141,
RBMS1, AL033528.2, RSRC1, MRTFA, CRELD2, PAX6, TAGLN2, ENSG00000260992, LAMC1, AAAS, TMEM144, ZMPSTE24, CIAO1, DDX60L, ENSG00000272459, ENSG00000215154, GNB4, MIB1, U6, ENSG00000282907, NAGS, MAP3K19, LOC101927513, TSGA10IP, GNAS,
SPATA8, RNU7-3P, ABHD10, ENSG00000223899, TIMM29, RDX, USP11, YIPF5, ENSG00000159216, CHORDC1, ATG5, SNHG1, RNU6-883P, EIF1, ENSG00000279259, LRRIQ1, MIR762HG, TIMM8B, ENSG00000188002, AC090115.1, BPIFB9P, TNS3, MTO1, AC108002.1, WASHC4,
SYNJ2, ENSG00000234350, SOST, LCN8, DNAJB1, SETDB1, POU6F1, METTL14-DT, DHX30, AC068888.2, ADCY4, VILL, TSEN34, CACNG8, MAGOH-DT, ABCB7, TPGS1, ENSG00000237499, ENSG00000233008, TXNL4B, ENSG00000142539, SP2, SNORD62A, ENSG00000229715, LOC101928450,
ENSG00000267980, WDR87, ENSG00000265126, POLA2, MRPS7, CDK9, KREMEN1, PXMP2, LILRB1, CRACDL, AGBL2, ENSG00000272172, STT3A, SVOPL, ARHGAP45, NT5DC1, AC008972.1, ZNF396, AC012313.7, ZIK1, AGO4, HSP90B1, SUGP1, SEC61B, ENSG00000259363,
HLTF, AC015911.9, C2CD4A, CASQ1, AC233992.1, ENSG00000231907, RFC2, SIGLECL1, GRAMD2B, CES2, HERC3, KCNIP4, IL17RA, PPP2R2D, RBMS3, ENSG00000279937, AL160396.1, RNU4-1, C8orf34-AS1, ATOSB, PCNX4-DT, LMTK3, MCM8, CCAR2, SLC30A6,
SHC4, AIRIM, AC005486.1, HOXD8, H3-7, TRIM68, LOC100422274, CUPIN1P, GRAP2, ENSG00000231313, ABHD15, CLCF1, ENSG00000267346, HSPG2, BECN1, CHD8, LAMTOR5-AS1, AC067945.2, SRGAP2C, ENSG00000257839, PPOX, ZNF646, HEG1, PFN1, TBC1D10B,
MIR1295A, ARPC5L, STEEP1, ENSG00000183514, IGSF3, BDH2, DBI, CFAP69, SPTLC1, LINC01140, CSNK1A1, LRRC23, CLPSL2, RBM15-AS1, STX10, HRH2, LOC105373496, CCDC18, AL353747.2, ZNF586, MIR5583-2, H2AC12, YIPF2, ENSG00000279048, LRRC75B,
CYB5B, IPPK, RNU6-1013P, SHC1, TM4SF1-AS1, RIMKLB, KDELR3, MTERF4, DACT3, LRGUK, ZBED8, PAX2, ENSG00000223813, NANOS1, DPY19L3, APTR, AATF, HIVEP2, EPB41L2, GABRA5, ENSG00000205794, PIM3, FGF10, ARHGEF10, AL590723.1,
CSGALNACT1-AS1, ENSG00000253771, HUS1, SMIM26, RPF2P2, ANKRD34B, PALS2, FAM133B, MYCL, GART, UBR1, ZNF770, PIK3R3, CHGB, RNU6-73P, WNT9A, HLA-F-AS1, SETD1A, BTF3L4, AL078587.1, RANBP17, ENSG00000249494, AC137630.3, ENSG00000224467, ARRDC3,
OR9A3P, AC027449.1, EMX2OS, STXBP5-AS1, ZNF223, DELE1, ENSG00000272741, DHX32, NASP, KLHL8, POFUT3, RAI1, ENSG00000233170, ZNF516, C3orf86P, ENSG00000278954, SRCAP, ZNF470-DT, APOE, RBBP4, ENSG00000231920, SUPT20H, TMEM126B, CD300A, CYP4V2,
ATMIN, ENSG00000176933, DHRS4L1, RNF19A, AC068768.1, NHLRC3, RHOBTB1, CHSY1, MACF1, BMPR2, SESTD1, RPL34P20, VPS16, TRPC1, NOTCH1, ABAT, SYCN, CLC, SOS1, ZSCAN9, ENSG00000273179, PSMA7, KIF26A, ZNF582-DT, LNPK,
ZNF207, ELP4, AL157414.2, ABCA17P, IFT172, ENSG00000246323, ZNF689, KIF1B, ENSG00000272894, ENSG00000283084, SKA3, UBAP1L, AC109464.1, L3MBTL2, LOC124903372, HOXD9, MTOR, AC003986.3, LRP12, ARHGAP29, CYBRD1, ENSG00000271118, MTR, PHF7, PMS2P3,
ZNF227, TSPYL1, PCMT1, SIRAL2, CDH13, PLAAT1, MPLKIP, GOT1, NLN, SLC25A25, FAIM, ZNF326, ZMYND10, ENSG00000268790, XPR1, ENSG00000231207, MME, ENSG00000253233, PCOTH, KLK2, FAM114A2, PLAAT3, MIR4430, SNX17, FXR1,
GCSH, CHAMP1, PRKCH, AL023806.1, ENSG00000144455, FAM86KP, LOC101929269, AGPS-DT, GM2A, PIMREG, ZNF81, BATF2, ZNF511-PRAP1, TCF3, LINC02862, ENSG00000244144, PPFIA4, MRPS33, ST6GALNAC4, PIGO-AS1, MGAT5, ULK4, TCTN1, AKR1B15, BTN2A2,
NFYA, ENSG00000236890, IGFBP6, TUFM, SETD1B, ZNF184, JMJD6, SYNC, ZNF257, OOSP1P1, PRRT3, ZNF7, LMNB1, ENSG00000197943, LINC02739, STKLD1, EXOC7, AL138733.2, LFNG, BRF1, RAD9A, URB1, HEATR1, FHL1P1, PLCB4,
SPOP, MAPK6, TSPAN33, MARCHF5, SCIMP, SARDH, ENSG00000223986, SCN2A, RXFP3, ZNF670-ZNF695, ARL10, LOC124900264, PIN4, GALNT9, LOC101927687, MIR1225, CCDC59, AC008063.2, MPHOSPH9, CHL1, UBA6, ADGRF4, CASK, OR8D1, RPS21,
TRIM52, CCDC146, UBE2F, PIGW, MIR2278, ALG2, ESAM, PUM3, ADGRF5, AC114956.3, RBM14, TMEM131L, ACVR1, RNU6ATAC34P, LINC02593, SLC25A19, DENND10, RNF8, ATP6V0D2, UBE2S, CASP3, RNASE4, STAB2, PITPNC1, HTD2,
SEC24B-AS1, ENSG00000213110, GMNC, PURA, LINC02028, ZNF205, GNMT, AFF4, RNU5B-1, LOC124904411, GTF2IP15, AC012531.1, FXYD6-FXYD2, MRFAP1, AP2B1, KIRREL2, ENSG00000273106, AP004609.3, DHRS13, TMEM253, ENSG00000283422, PPP2R5B, CAPN15, ZNF500, STXBP5L,
SNX18, HOXB-AS1, FOXO1B, ENSG00000227660, LPP, ENSG00000237749, AC009403.2, ENSG00000267852, IGFBP4, PABPC4, SCARNA22, DNAAF3, RBPMS-AS1, ENSG00000279378, IBA57, CDIP1, ANGPTL3, LINC01553, U8, CXCL3, ENSG00000227775, ENSG00000242816, ZIC2, DISC1, PEX11B,
ACACB, LINC02610, ENSG00000233780, H2BC26, QTGAL, FER1L4, GLIS2, BTG3, ATP6V1B1-AS1, KIF9, ENSG00000283563, RET, AL360181.1, PGK1, ENSG00000234568, SCAANT1, CERT1, TMEM87A, LIMK2, SDHAP3, CAB39L, ZNF488, ATF4, TLCD5, DNAJC2,
FRMD4A, INSM2, MARK1, GALK2, BNC2, RPL21P66, AMOTL2, PCDHGA1, ENSG00000273025, ECI1, MEX3A, BRI3, ATAD2B, AGL, PAX7, SLC67A2, ENSG00000244717, CFL1, NEURL2, ENSG00000256030, ENSG00000263326, ENSG00000225850, CIZ1, ENSG00000218537, ZDHHC16
